Cell type: T cell, Skin, Melanoma
Species: Mus musculus
Database: CellMarker 2.0
Cell Ontology: CL:0000084
Papers: scFTD-seq: freeze-thaw lysis based, portable approach toward highly distributed single-cell 3' mRNA profiling. Nucleic acids research 2019 (PMID 30462277) | Stroma remodeling and reduced cell division define durable response to PD-1 blockade in melanoma. Nature communications 2020 (PMID 32051401)
Tissue: Skin
Condition: Melanoma

Marker genes (37):
- Itk (IL2 inducible T cell kinase): experiment (PMID 32051401)
- Cblb (Cbl proto-oncogene b): experiment (PMID 32051401)
- Tc2n (tandem C2 domains, nuclear): experiment (PMID 32051401)
- Tigit (T cell immunoreceptor with Ig and ITIM domains): experiment (PMID 32051401)
- Cd96 (CD96 antigen): experiment (PMID 32051401)
- Stat4 (signal transducer and activator of transcription 4): experiment (PMID 32051401)
- Sla2 (Src-like-adaptor 2): experiment (PMID 32051401)
- Spock2 (sparc/osteonectin, cwcv and kazal-like domains proteoglycan 2): experiment (PMID 32051401)
- Cst7 (cystatin F (leukocystatin)): experiment (PMID 32051401)
- Sh2d1a (SH2 domain containing 1A): experiment (PMID 32051401)
- Sirpb1c (signal-regulatory protein beta 1C): experiment (PMID 32051401)
- Cd8a (CD8 subunit alpha): experiment (PMID 32051401)
- Il2rb (interleukin 2 receptor, beta chain): experiment (PMID 32051401)
- Cd3e (CD3 antigen, epsilon polypeptide): experiment (PMID 32051401)
- Cd6 (CD6 antigen): experiment (PMID 32051401)
- Skap1 (src family associated phosphoprotein 1): experiment (PMID 32051401)
- Cd3d (CD3 antigen, delta polypeptide): experiment (PMID 32051401)
- Sirpb1a (signal-regulatory protein beta 1A): experiment (PMID 32051401)
- Tox (thymocyte selection-associated high mobility group box): experiment (PMID 32051401)
- Cd7 (CD7 antigen): experiment (PMID 32051401)
- Sh2d2a (SH2 domain containing 2A): experiment (PMID 32051401)
- Cd3g (CD3 antigen, gamma polypeptide): experiment (PMID 30462277, 32051401)
- Cd247 (CD247 antigen): experiment (PMID 32051401)
- Zap70 (zeta-chain (TCR) associated protein kinase): experiment (PMID 32051401)
- Prf1 (perforin 1 (pore forming protein)): experiment (PMID 32051401)
- Gzmk (granzyme K): experiment (PMID 32051401)
- Sirpa (signal-regulatory protein alpha): experiment (PMID 32051401)
- Lat (linker for activation of T cells): experiment (PMID 32051401)
- Klrk1 (killer cell lectin-like receptor subfamily K, member 1): experiment (PMID 32051401)
- Cd2 (CD2 antigen): experiment (PMID 32051401)
- Sirpb1b (signal-regulatory protein beta 1B): experiment (PMID 32051401)
- Tcf7 (transcription factor 7, T cell specific): experiment (PMID 32051401)
- Prdm1 (PR domain containing 1, with ZNF domain): experiment (PMID 32051401)
- Lck (lck proto-oncogene, Src family tyrosine kinase): experiment (PMID 32051401)
- Nkg7 (natural killer cell group 7 sequence): experiment (PMID 32051401)
- Cd28 (CD28 antigen): experiment (PMID 32051401)
- Fyn (Fyn proto-oncogene, Src family tyrosine kinase): experiment (PMID 32051401)
